# ATP transmembrane transporter activity

Organism: Gallus gallus
Source: Gene Ontology annotations
Aspect: molecular function
Evidence codes: IBA biological aspect of ancestor; IEA electronic annotation

Enables the transfer of ATP, adenosine triphosphate, from one side of a membrane to the other.

Genes annotated directly (1):
- SLC25A17 (solute carrier family 25 member 17): enables, IBA; IEA

Genes annotated directly: enables, IEA (4):
- SLC17A9 (solute carrier family 17 member 9)
- SLC25A42 (solute carrier family 25 member 42)
- PANX1 (pannexin 1)
- ANKH (ANKH inorganic pyrophosphate transport regulator)

Further genes annotated to more specific terms (6):
A0A8V0YYX9, SLC25A25, SLC25A4, SLC25A5, SLC25A6, SLC35B1

Identifier: GO:0005347
Parent terms: is a adenine nucleotide transmembrane transporter activity; is a purine ribonucleotide transmembrane transporter activity
Child terms with annotated genes: ATP:ADP antiporter activity (5); ATP:phosphate antiporter activity (1)
